microRNA set: RP5-1142A6.7
Species: Homo sapiens
Database: miEAA, NPInter precursor

microRNAs (1):
hsa-mir-448
